Organism: Mus musculus
Source: Alliance of Genome Resources disease annotations
Evidence codes: IEA electronic annotation

Associated genes (1):
- Pfn1 (profilin 1): implicated via orthology, IEA based on PFN1 (Hsa)

Disease: Paget disease of bone 7
A Paget disease of bone that is characterized by persistent and long-lasting active bone resorption, resulting in severe skeletal deformities and high levels of serum alkaline phosphatase and bone turnover markers and that has material basis in heterozygous mutation in the PFN1 gene on chromosome 17p13.
Identifier: DOID:0051099
Synonyms: Paget's disease of bone 7; PAGET DISEASE OF BONE 7, EARLY-ONSET
Parent terms: is a Paget disease of bone
